Organism: Mus musculus
Source: Gene Ontology annotations
Aspect: biological process
Evidence codes: IBA biological aspect of ancestor; IEA electronic annotation; IMP mutant phenotype; ISO sequence orthology; ISS sequence or structural similarity; TAS traceable author statement

Genes annotated directly (14):
- Anxa2 (annexin A2): involved in, IEA
- Ap2m1 (adaptor-related protein complex 2, mu 1 subunit): involved in, ISO
- Axdnd1 (axonemal dynein light chain domain containing 1): acts upstream of or within, IMP (occurs in sperm) PMID:38997255
- Cers2 (ceramide synthase 2): involved in, IMP (occurs in hepatocyte) PMID:25333455
- Fabp1 (fatty acid binding protein 1, liver): acts upstream of or within, IMP (occurs in intestine; occurs in cytosol) PMID:17449472; ISS (occurs in intestine; occurs in cytosol) PMID:17449472; ISS (has output chylomicron) PMID:20237389
- Fabp2 (fatty acid binding protein 2, intestinal): acts upstream of or within, ISS (occurs in intestine) PMID:17449472
- Fnbp1l (formin binding protein 1-like): involved in, ISO
- Fsip1 (fibrous sheath-interacting protein 1): acts upstream of or within, IMP PMID:33901807
- P2rx7 (purinergic receptor P2X, ligand-gated ion channel, 7): acts upstream of or within, IMP (occurs in astrocyte) PMID:15905573
- Picalm (phosphatidylinositol binding clathrin assembly protein): involved in, IBA; ISO
- S100a10 (S100 calcium binding protein A10 (calpactin)): involved in, IEA; ISO
- Trim72 (tripartite motif-containing 72): involved in, TAS PMID:19029292
- Vps4a (vacuolar protein sorting 4A): involved in, IEA; ISO
- Wasl (WASP like actin nucleation promoting factor): involved in, ISS; ISO

Genes annotated directly: involved in, IBA (6):
- Chmp4b (charged multivesicular body protein 4B)
- Chmp4c (charged multivesicular body protein 4C)
- Chmp5 (charged multivesicular body protein 5)
- Chmp6 (charged multivesicular body protein 6)
- Chmp7 (charged multivesicular body protein 7)
- Snap91 (synaptosomal-associated protein 91)

Further genes annotated to more specific terms (66):
- Trappc2 (trafficking protein particle complex 2)
- Cul3 (cullin 3)
- Tmed10 (transmembrane p24 trafficking protein 10)
- Klhl12 (kelch-like 12)
- Ap3d1 (adaptor-related protein complex 3, delta 1 subunit)
- Golph3l (golgi phosphoprotein 3-like)
- Trappc5 (trafficking protein particle complex 5)
- Trappc10 (trafficking protein particle complex 10)
- Sec24a (SEC24 homolog A, COPII coat complex component)
- Dnm3 (dynamin 3)
- Trappc6a (trafficking protein particle complex 6A)
- Trappc8 (trafficking protein particle complex 8)
- Trappc1 (trafficking protein particle complex 1)
- Ap1g1 (adaptor protein complex AP-1, gamma 1 subunit)
- Tbc1d20 (TBC1 domain family, member 20)
- Tmed9 (transmembrane p24 trafficking protein 9)
- Btbd8 (BTB domain containing 8)
- Preb (prolactin regulatory element binding)
- Arfgap3 (ARF GTPase activating protein 3)
- Trappc3 (trafficking protein particle complex 3)
- Scap (SREBF chaperone)
- Rilp (Rab interacting lysosomal protein)
- Trappc13 (trafficking protein particle complex 13)
- Sec24c (SEC24 homolog C, COPII coat complex component)
- Sec24b (SEC24 homolog B, COPII coat complex component)
- Sec23b (SEC23 homolog B, COPII coat complex component)
- Sec23a (SEC23 homolog A, COPII coat complex component)
- Dnm2 (dynamin 2)
- Sec16a (SEC16 homolog A, endoplasmic reticulum export factor)
- Gbf1 (golgi-specific brefeldin A-resistance factor 1)
- Sec13 (SEC13 homolog, nuclear pore and COPII coat complex component)
- Surf4 (surfeit gene 4)
- Trappc12 (trafficking protein particle complex 12)
- Ap1s2 (adaptor-related protein complex 1, sigma 2 subunit)
- Golph3 (golgi phosphoprotein 3)
- Cideb (cell death-inducing DNA fragmentation factor, alpha subunit-like effector B)
- Sec31a (SEC31 homolog A, COPII coat complex component)
- Trappc4 (trafficking protein particle complex 4)
- Sec24d (SEC24 homolog D, COPII coat complex component)
- Dnm1 (dynamin 1)
- Trappc6b (trafficking protein particle complex 6B)
- Ap3b2 (adaptor-related protein complex 3, beta 2 subunit)
- Mapk15 (mitogen-activated protein kinase 15)
- Vapb (vesicle-associated membrane protein, associated protein B and C)
- Ap3s1 (adaptor-related protein complex 3, sigma 1 subunit)
- Pef1 (penta-EF hand domain containing 1)
- Mia3 (MIA SH3 domain ER export factor 3)
- Trappc2l (trafficking protein particle complex 2L)
- Prkci (protein kinase C, iota)
- Trappc11 (trafficking protein particle complex 11)
- Trappc9 (trafficking protein particle complex 9)
- Ap3m2 (adaptor-related protein complex 3, mu 2 subunit)
- Mia2 (MIA SH3 domain ER export factor 2)
- Snx3 (sorting nexin 3)
- Pdcd6 (programmed cell death 6)
- Rab1a (RAB1A, member RAS oncogene family)
- Ap3s2 (adaptor-related protein complex 3, sigma 2 subunit)
- Sar1b (secretion associated Ras related GTPase 1B)
- Vapa (vesicle-associated membrane protein, associated protein A)
- Sec31b (SEC31 homolog B, COPII coat complex component)
- Arfgap2 (ARF GTPase activating protein 2)
- Arf1 (ARF GTPase 1)
- Myo18a (myosin XVIIIA)
- Lrrk2 (leucine-rich repeat kinase 2)
- Tfg (Trk-fused gene)
- Sar1a (secretion associated Ras related GTPase 1A)

GO term: vesicle budding from membrane
The evagination of a membrane, resulting in formation of a vesicle.
Identifier: GO:0006900
Synonyms: membrane evagination; vesicle biosynthesis; vesicle formation
Parent terms: is a vesicle organization; is a membrane organization; part of vesicle-mediated transport
Child terms with annotated genes: vesicle coat assembly (35); COPI-coated vesicle budding (6); Golgi vesicle budding (8); synaptic vesicle budding (12); intralumenal vesicle formation (2); COPII-coated vesicle budding (39)
